chondroblastoma
Homo sapiens, Harmonizome dataset GeneRIF Biological Term Annotations

A usually benign tumor composed of cells which arise from chondroblasts or their precursors and which tend to differentiate into cartilage cells. It occurs primarily in the epiphyses of adolescents. It is relatively rare and represents less than 2% of all primary bone tumors. The peak incidence is in the second decade of life; it is about twice as common in males as in females. (From Dorland, 27th ed; Holland et al., Cancer Medicine, 3d ed, p1846). A benign, lytic neoplasm usually arising from the cartilage in epiphysis and metaphysis of bone. It is a well circumscribed tumor characterized by the presence of chondroblasts, osteoclast-like giant cells, myxoid stroma formation, calcification, and mitotic activity. In aggressive cases, there is rearrangement of the 8q21 chromosome band. The tumor occurs most frequently in children and young adults. (Experimental Factor Ontology, EFO_0000331)

Set type: biological term
Association: gene-biological term associations from literature-supported statements describing functions of genes
Measurement: association by literature curation

Genes (3):
ANO1 LTF SOX9
